Gene-disease associations from all sources, text mining included, DisGeNET
Organism: Homo sapiens

Multiple gastrointestinal atresias (disorder): TTC7A, ADA, STPG4, MIA, AIP
Multiple impacted teeth: CDH11, FLNA, HOXD13
Multiple lacunar infarcts: ALDH2, KL
Multiple lineage myelodysplasia: RPS14, TET2
Multiple long-bone exostoses: EXT1, TRPS1
Multiple lung cysts: SFTPC, BHD, FLCN
Multiple nevi: PTPN11, BRAF
Multiple non-ossifying fibromatosis: GNAS, SPRED1
Multiple osteochondroma of long bone: EXT1, EXT2
Multiple palmar creases: BRAF, EXOSC9, ZEB2, ATP6V0A2
Multiple pancreatic beta-cell adenomas: MAFA
Multiple plantar creases: BRAF, ZEB2, ATP6V0A2
Multiple pterygia: CHRNA1, CHRND, CHRNG, MYH3
Multiple rows of eyelashes: TWIST2
Multiple sclerosis in children: AQP4
Multiple sclerosis lesion: TGFA, VEGFB, VSIR
Multiple self-healing epithelioma of Ferguson-Smith: TGFBR1
Multiple skeletal anomalies: PTCH1, ASXL3, STAC3
Multiple synostoses syndrome 1: NOG, FGF9, GDF5
Multiple synostosis syndrome: NOG, GDF5, FGF9, MPV17, GDF6
Multiple system atrophy, cerebellar variant: C9orf72
Multiple trichoepitheliomas: CYLD
Multiple unerupted teeth: APC, FGFR1
Multiple ventricular septal defects: ZIC3
Multiple, subcutaneous nodules: SMUG1
Mumps meningitis: C3
Mural unicystic ameloblastoma: SDC1
Murphy's sign: ALB
Murray valley encephalitis: ERVK-6, ERVK-32
Muscle AMP deaminase deficiency: AMPD1, AMPD3, APRT, MFAP1
Muscle Disease Manifestations: SNAP25, TPI1
Muscle abnormality related to mitochondrial dysfunction: TRNL1, TRNL2, TRNN, TRNS1, FARS2
Muscle fiber cytoplasmatic inclusion bodies: FLNC, MYOT
Muscle fiber hypertrophy: COL6A1, RYR1, TTN
Muscle fiber inclusion bodies: CRYAB, HNRNPA1, MYH2, MYOT, GNE
Muscle hyperirritability: CAV3
Muscle hypertrophy: MSTN, C2orf88
Muscle hypertrophy of the lower extremities: CLCN1, LMNA, SRY
Muscle hypoxia: FXYD1, RPS6, PPARGC1A
Muscle mounding: CAV3, PRPS1, CAVIN1
